Organism: Homo sapiens
Source: Harmonizome dataset GeneSigDB Published Gene Signatures
Set type: PubMedID
Association: gene-PubMedID associations by PubMedID of publication reporting gene signature
Measurement: association by data aggregation

Genes (471):
BMP4 FGF7 GPC3 ABCC5 ACTC1 CRYAB SLC4A4 THBS2 PDLIM3 TXNL1 LPIN1 NHERF2 GALR1 STK25 RORC GJB3 COL6A3 GPR65 SHCBP1 PMM1 COL19A1 GATB GFRA1 MCM5 IDI1
CDKN1C TUBB2A NKX2-3 GRIA3 GBP4 TDRD1 THY1 SPTBN4 RND3 ASPM SH2D1A CCL7 MYH11 NAP1L3 JMJD6 RAB27A ALDH18A1 NGFR DUT SLC29A1 DMPK PLOD2 EFNA3 BLCAP NDN
ARF4 MYH7 UTS2R COL15A1 IL17D PLK4 NTF3 LPAR1 SOCS4 MCM7 CENPH SPA17 CDC6 REST CDKN1A TRIP13 SOX2 ATP6V0E2 APCDD1 TPD52L1 PRC1 SLC25A5 MKI67 PMAIP1 MYH6
TFAP4 MSMO1 PRELP PCOLCE2 SNRPN SLC67A1 POLH MS4A1 TNFRSF10B ELOVL2 FOS FADS2 LDLR MYCBPAP SLC4A10 PFDN5 SLC2A4 FXYD2 CLCN1 PDGFRA NSG1 PER3 TNFSF11 STEAP4 BUB1
CFH LDB3 PLTP HBE1 SPP1 PCDHB19P IFT80 SOCS3 TAP1 CCN5 LDHB NT5C1B SERPINA1 MSH2 CRABP1 EPHA7 MAPK10 RPS6KA4 TMEM45A COL9A3 OTC HM13 MRPL19 PTGS1 FABP9
CREB1 LGR5 CENPE SFTPC DKK3 WT1 TNNC1 PLCZ1 GNB4 FJX1 MYH2 PPP1R15A ZNF385A TGFBR1 SYT11 FMOD CYP51A1 RBBP4 PRDX4 KIF22 HEMGN SLC27A3 TERF1 MTHFD2 TXNIP
DHCR24 LIG3 MXD3 LIG1 LRIG1 CTSF B4GALT4 EHF FEN1 HOXA4 EXO1 HASPIN CCL2 GK2 KIF5B ARR3 TSC22D1 NEURL1 SERPINB4 SLC2A3 KHDRBS1 BMP6 VPS53 LGALS9 LHX4
H2BC4 WNT16 SIM1 MYH1 MCM6 LMNB1 GZMH NASP FYB1 GZMA SUV39H2 ACKR3 TPM1 NNAT RIPK4 HMMR SULF2 AVPR1A DLX3 SLC6A14 PLCB4 KLRB1 MCHR1 HOXD3 SOX7
RAD51AP1 SLC25A26 SQLE FARS2 TOP2A MMP13 MAP6 PEX19 H2AZ1 PLCB1 S1PR5 STARD4 IL33R RACGAP1 MRPL52 MYO1C EXOC4 MYH3 UNCX KDR EIF4A2 NIPSNAP1 PIGA CDO1 HELLS
ELAVL3 MTNR1A UNG HHIP PIP4K2B ATP6V1E1 GREM1 BIRC5 NLRP4 CXCL5 TGFBI B3GAT3 FABP3 PBX4 CTNND2 SPAG5 MPG ID4 TGFB2 SCD5 RBMX CD55 SNX5 RAD18 TK1
HSF2 SFXN1 LYZ EHD1 CHTF18 ALOX15B MSH3 NSDHL CEND1 FDFT1 EGFR DRD4 PLK1 HMGB3 DNAJC2 TPH1 LAMB2 CDCA3 RNF41 CBLN1 PLA2G1B TRIB3 SLC35H1 CRIP1 CCNA2
LRP2 SURF1 HAS2 EPHA2 RNF112 LEP CYP3A5 ST6GALNAC3 SPOCK3 PTGDS CDC25C SFN DUSP1 TTF1 TP53INP1 PAFAH2 ACOX1 STMN1 MDM2 SPAG1 XRCC4 LIN7B CELF4 SMC2 NR1H4
STEAP1 PRKG2 HMGB2 FDPS ALCAM ABHD3 H1-2 KLK8 NCAPG UCHL1 HMGCS1 DUSP9 ADCY7 COL10A1 UBC SLC1A6 FCGR2B MAD2L1 TFB1M SIN3A VAV1 UHRF1 KIF11 GLCCI1 KLRA1P
ELOVL6 SOD3 AURKB MMP2 PTPRO GBP2 FAS TNNC2 TSSK2 TTK IL1R1 BTG2 MYO1B RPGRIP1 AJUBA FXYD6 ABCA1 ICAM1 PRKAR1B KRT19 ZNF143 FZD3 FUS RAB3C UCP3
CENPA AURKA TSLP ITGA4 CENPF CASP7 AXIN2 CDT1 MYL11 NID2 HSPB7 NRG3 TNNI1 USP20 ANKRD1 TINAGL1 KIF17 ANP32E FOLH1 THBS4 PSEN1 TBX2 CHST2 CLEC3B GSDME
MASP1 NECTIN4 API5 GPR137B KIF23 H3C2 SCARB1 PTPN2 BCL2L1 TNFRSF1B MCM3 MAL BIK DIAPH3 ANKH BEX1 IFI16 ABAT SLC12A5 MYOM1 GADD45G ITGA9 NDUFA7 CHRDL1 IRAG1
TAC1 LUM CFTR CLU PFKFB2 APOC1 MATN2 PERP MTCH2 MYCN EFEMP1 TNNI3 POLA1 NEUROD6 GPR84 BDNF HLA-A PLSCR2 STX3 PDGFA KIF2C UTY BCAT1 PRPS1 CYP7B1
KIF20A TACC3 GFER FOXM1 SERF1A ANXA8 POF1B PSRC1 ZNF3 BUB1B TGM2 HSD17B1 EBF2 SRC PTP4A3 HMGB1 CCNB1 FLT1 ADAM15 PROX1 NPTX2 DSTYK IGFBP5 ABCD4 RAMP2
PRSS35 ITGB6 ABCA3 MCM4 IDH1 POLK CPEB1 IL1RAPL2 PAWR SLC25A19 MYL1 CHODL INCENP DCXR JAK3 FN3K DKK2 EDNRA HACL1 CCNB2 BAK1

Gene set: 16611997-SuppTable1
Study: PMID:16611997
Link: http://genesigdb.org/genesigdb/signaturedetail.jsp?signatureId=16611997-SuppTable1
